# piwil2

Organism: Homo sapiens
Source: Harmonizome dataset GeneRIF Biological Term Annotations
Set type: biological term
Association: gene-biological term associations from literature-supported statements describing functions of genes
Measurement: association by literature curation

piwi-like RNA-mediated gene silencing 2. PIWIL2 belongs to the Argonaute family of proteins, which function in development and maintenance of germline stem cells (Sasaki et al., 2003 [PubMed 12906857]).[supplied by OMIM, Mar 2008] (NCBI Entrez Gene Database, 55124)

Genes (11):
AURKC, FAS, KRT8, MMP9, OIP5, PIWIL2, STAT3, TAF7L, TGFBR1, TGFBR2, TP53
